Organism: Homo sapiens
Source: DGIdb

Targets (85):
- PYGL (glycogen phosphorylase L): PharmGKB
- TDO2 (tryptophan 2,3-dioxygenase): NCI
- SI (sucrase-isomaltase): NCI
- FABP1 (fatty acid binding protein 1): NCI
- SDS (serine dehydratase): NCI
- KRT19 (keratin 19): NCI
- NR5A1 (nuclear receptor subfamily 5 group A member 1): NCI
- NFE2L2 (NFE2 like bZIP transcription factor 2): DTC, NCI
- TSC22D3 (TSC22 domain family member 3): NCI
- HTR7 (5-hydroxytryptamine receptor 7): NCI
- CYP2C19 (cytochrome P450 family 2 subfamily C member 19): DTC
- DOK5 (docking protein 5): PharmGKB
- SMAD3 (SMAD family member 3): NCI
- GATA3 (GATA binding protein 3): PharmGKB
- F9 (coagulation factor IX): NCI
- RET (ret proto-oncogene): NCI
- AGTR1 (angiotensin II receptor type 1): NCI
- CARTPT (CART prepropeptide): NCI
- CDH17 (cadherin 17): NCI
- CHRM3 (cholinergic receptor muscarinic 3): PharmGKB
- SFTPA1 (surfactant protein A1): NCI
- CHKA (choline kinase alpha): NCI
- IRS2 (insulin receptor substrate 2): NCI
- ACTC1 (actin alpha cardiac muscle 1): NCI
- TGFBR3 (transforming growth factor beta receptor 3): NCI
- GSTP1 (glutathione S-transferase pi 1): NCI
- NRG1 (neuregulin 1): NCI
- NTRK1 (neurotrophic receptor tyrosine kinase 1): NCI
- UBR1 (ubiquitin protein ligase E3 component n-recognin 1): NCI
- AR (androgen receptor): DTC
- ALK (ALK receptor tyrosine kinase): JAX-CKB
- CDK4 (cyclin dependent kinase 4): CIViC, NCI
- CDK2 (cyclin dependent kinase 2): NCI
- RARA (retinoic acid receptor alpha): NCI
- GLS (glutaminase): NCI
- TJP1 (tight junction protein 1): NCI
- DPEP1 (dipeptidase 1): NCI
- S100A10 (S100 calcium binding protein A10): NCI
- SERPINE1 (serpin family E member 1): PharmGKB
- NR3C2 (nuclear receptor subfamily 3 group C member 2): agonist; GuideToPharmacology
- SLC2A4 (solute carrier family 2 member 4): NCI
- SOAT1 (sterol O-acyltransferase 1): NCI
- THRSP (thyroid hormone responsive): NCI
- BMP7 (bone morphogenetic protein 7): PharmGKB
- KDR (kinase insert domain receptor): PharmGKB
- MT1F (metallothionein 1F): NCI
- LIF (LIF interleukin 6 family cytokine): NCI
- PTH1R (parathyroid hormone 1 receptor): NCI
- CYP3A4 (cytochrome P450 family 3 subfamily A member 4): DTC
- IGFBP1 (insulin like growth factor binding protein 1): NCI
- UGT1A1 (UDP glucuronosyltransferase family 1 member A1): PharmGKB
- TYMS (thymidylate synthetase): NCI
- JAK3 (Janus kinase 3): JAX-CKB
- BIRC5 (baculoviral IAP repeat containing 5): NCI
- NR3C1 (nuclear receptor subfamily 3 group C member 1): agonist; ChEMBL, DTC, GuideToPharmacology, TEND, TTD, TdgClinicalTrial
- F2RL1 (F2R like trypsin receptor 1): PharmGKB
- CD86 (CD86 molecule): NCI
- HYAL2 (hyaluronidase 2): NCI
- TG (thyroglobulin): NCI
- JUNB (JunB proto-oncogene, AP-1 transcription factor subunit): NCI
- ANXA1 (annexin A1): NCI, TEND
- CYP2D6 (cytochrome P450 family 2 subfamily D member 6 (gene/pseudogene)): DTC
- BCL2L11 (BCL2 like 11): PharmGKB
- CCL17 (C-C motif chemokine ligand 17): NCI
- APOB (apolipoprotein B): NCI
- PZP (PZP alpha-2-macroglobulin like): NCI
- RELA (RELA proto-oncogene, NF-kB subunit): DTC
- CYP1A2 (cytochrome P450 family 1 subfamily A member 2): DTC
- GGT1 (gamma-glutamyltransferase 1): NCI
- RPS19 (ribosomal protein S19): NCI
- VEGFA (vascular endothelial growth factor A): PharmGKB
- CTNNB1 (catenin beta 1): PharmGKB
- CDK6 (cyclin dependent kinase 6): CIViC
- PTGDR (prostaglandin D2 receptor): PharmGKB
- CYP2C9 (cytochrome P450 family 2 subfamily C member 9): DTC
- HSPA8 (heat shock protein family A (Hsp70) member 8): NCI
- VCAM1 (vascular cell adhesion molecule 1): NCI
- CHAT (choline O-acetyltransferase): NCI
- CRISPLD2 (cysteine rich secretory protein LCCL domain containing 2): PharmGKB
- FOLR1 (folate receptor alpha): NCI
- LINC00251 (long independently transcribed non-coding RNA 251): PharmGKB
- NR1I2 (nuclear receptor subfamily 1 group I member 2): PharmGKB
- TEAD1 (TEA domain transcription factor 1): NCI
- SAG (S-antigen visual arrestin): NCI
- NPPC (natriuretic peptide C): NCI

Compound: DEXAMETHASONE
